Organism: Homo sapiens
Source: Harmonizome dataset PFOCR Pathway Figure Associations 2023
Set type: pathway

Genes (10):
AK1, EGFR, ERBB3, ERBB4, FOS, MTOR, MYC, SOST, SRC, STAT3

Gene set: PMC2682371__F2
ErbB proteins are type I transmembrane receptor tyrosine kinases (Pathway Figure Optical Character Recognition, )
Study: PMC2682371
Link: https://pfocr.wikipathways.org/figures/PMC2682371__F2.html
